Organism: Candida albicans SC5314
Source: Gene Ontology annotations
Aspect: molecular function
Evidence codes: IEA electronic annotation

Genes annotated directly (1):
- CAALFM_C703480WA (Arf family guanine nucleotide exchange factor): enables, IEA

GO term: phosphatidylinositol-3,4,5-trisphosphate binding
Binding to phosphatidylinositol-3,4,5-trisphosphate, a derivative of phosphatidylinositol in which the inositol ring is phosphorylated at the 3', 4' and 5' positions.
Identifier: GO:0005547
Synonyms: PIP3 binding
Parent terms: is a anion binding; is a phosphatidylinositol phosphate binding
